Relations of Homo sapiens TMEM92 in curated interaction databases, through Pathway Commons

TMEM92 interacts with BAG3 (BioGRID) [PMID 23824909]; CTDNEP1 (BioGRID) [PMID 26186194]; CUEDC1 (IntAct/BioGRID) [PMID 26186194, 28514442, 33961781]; DERL3 (IntAct/BioGRID) [PMID 32296183]; HBB (IntAct/BioGRID) [PMID 26186194, 28514442, 33961781]; ITCH (IntAct/BioGRID) [PMID 26186194, 28514442, 33961781]; MRPL9 (IntAct/BioGRID) [PMID 26496610]; NDFIP1 (BioGRID) [PMID 26186194]; NEDD4 (IntAct/BioGRID) [PMID 26186194, 28514442, 33961781]; NEDD4L (IntAct/BioGRID) [PMID 26186194, 28514442, 33961781]; PARD6B (IntAct/BioGRID) [PMID 26496610]; POMT1 (IntAct/BioGRID) [PMID 26186194, 28514442, 33961781]; POMT2 (IntAct/BioGRID) [PMID 26186194, 28514442, 33961781]; RTP2 (IntAct/BioGRID) [PMID 32296183]; WWOX (IntAct/BioGRID) [PMID 26186194, 28514442, 33961781]; YAP1 (IntAct/BioGRID) [PMID 35044719].